# NONMMUG020822

Organism: Mus musculus
Source: miEAA, NPInter precursor

microRNAs (3):
mmu-mir-224, mmu-mir-23a, mmu-mir-23b
